Compound: DAPT
Species: Homo sapiens
Database: Probes & Drugs

Targets (6):
- APH1A (aph-1A gamma-secretase subunit): biochemical pActivity 7.32; cellular pActivity 7.25
- APH1B (aph-1B gamma-secretase subunit): biochemical pActivity 7.32; cellular pActivity 7.25
- NCSTN (nicastrin): biochemical pActivity 7.32; cellular pActivity 7.25
- PSEN1 (presenilin 1): biochemical pActivity 7.32; cellular pActivity 7.25
- PSEN2 (presenilin 2): biochemical pActivity 7.32; cellular pActivity 7.25
- PSENEN (presenilin enhancer, gamma-secretase subunit): biochemical pActivity 7.32; cellular pActivity 7.25
